# GTP

Organism: Homo sapiens
Source: Harmonizome dataset MW Enzyme Metabolite Associations
Set type: metabolite
Association: protein-metabolite associations from low-throughput or high-throughput metabolomics studies
Measurement: association by data aggregation

Genes (40):
- ADCY1 (adenylate cyclase 1)
- ADCY10 (adenylate cyclase 10)
- ADCY2 (adenylate cyclase 2)
- ADCY3 (adenylate cyclase 3)
- ADCY4 (adenylate cyclase 4)
- ADCY5 (adenylate cyclase 5)
- ADCY6 (adenylate cyclase 6)
- ADCY7 (adenylate cyclase 7)
- ADCY8 (adenylate cyclase 8)
- ADCY9 (adenylate cyclase 9)
- ADSS1 (adenylosuccinate synthase 1)
- ADSS2 (adenylosuccinate synthase 2)
- ENPP1 (ectonucleotide pyrophosphatase/phosphodiesterase 1)
- ENTPD8 (ectonucleoside triphosphate diphosphohydrolase 8)
- FPGT (fucose-1-phosphate guanylyltransferase)
- GCH1 (GTP cyclohydrolase 1)
- GMPPA (GDP-mannose pyrophosphorylase A)
- GMPPB (GDP-mannose pyrophosphorylase B)
- GUCY1A1 (guanylate cyclase 1 soluble subunit alpha 1)
- GUCY1A2 (guanylate cyclase 1 soluble subunit alpha 2)
- GUCY1B1 (guanylate cyclase 1 soluble subunit beta 1)
- GUCY2D (guanylate cyclase 2D, retinal)
- GUCY2F (guanylate cyclase 2F, retinal)
- LIG1 (DNA ligase 1)
- NME1 (NME/NM23 nucleoside diphosphate kinase 1)
- NME1-NME2 (NME1-NME2 readthrough)
- NME2 (NME/NM23 nucleoside diphosphate kinase 2)
- NME4 (NME/NM23 nucleoside diphosphate kinase 4)
- NME6 (NME/NM23 nucleoside diphosphate kinase 6)
- PCK1 (phosphoenolpyruvate carboxykinase 1)
- PCK2 (phosphoenolpyruvate carboxykinase 2, mitochondrial)
- PKLR (pyruvate kinase L/R)
- PKM (pyruvate kinase M1/2)
- RNGTT (RNA guanylyltransferase and 5'-phosphatase)
- SUCLA2 (succinate-CoA ligase ADP-forming subunit beta)
- SUCLG1 (succinate-CoA ligase GDP/ADP-forming subunit alpha)
- SUCLG2 (succinate-CoA ligase GDP-forming subunit beta)
- UCK1 (uridine-cytidine kinase 1)
- UCK2 (uridine-cytidine kinase 2)
- UCKL1 (uridine-cytidine kinase 1 like 1)

Link: https://www.kegg.jp/entry/C00044
